# RNA catabolic process (GO:0006401)

Organism: Homo sapiens
Source: miEAA, GO Annotations indirect mature

microRNAs (357):
hsa-let-7a-5p, hsa-let-7e-5p, hsa-miR-1-3p, hsa-miR-106a-5p, hsa-miR-106b-5p, hsa-miR-10a-5p, hsa-miR-10b-5p, hsa-miR-1207-5p, hsa-miR-1229-3p, hsa-miR-1233-5p, hsa-miR-1236-3p, hsa-miR-1238-5p, hsa-miR-124-3p, hsa-miR-1245a, hsa-miR-1257, hsa-miR-125b-5p, hsa-miR-1262, hsa-miR-1271-3p, hsa-miR-1271-5p, hsa-miR-1273h-5p, hsa-miR-1276, hsa-miR-1281, hsa-miR-1283, hsa-miR-1285-3p, hsa-miR-129-5p,
hsa-miR-1304-3p, hsa-miR-1307-3p, hsa-miR-1343-3p, hsa-miR-136-5p, hsa-miR-141-3p, hsa-miR-142-5p, hsa-miR-146b-5p, hsa-miR-149-3p, hsa-miR-150-5p, hsa-miR-155-5p, hsa-miR-15a-5p, hsa-miR-15b-5p, hsa-miR-16-5p, hsa-miR-17-5p, hsa-miR-182-5p, hsa-miR-1827, hsa-miR-186-3p, hsa-miR-186-5p, hsa-miR-18a-3p, hsa-miR-18b-3p, hsa-miR-1910-3p, hsa-miR-1915-3p, hsa-miR-192-5p, hsa-miR-193a-3p, hsa-miR-193b-3p,
hsa-miR-193b-5p, hsa-miR-194-3p, hsa-miR-195-5p, hsa-miR-196a-3p, hsa-miR-197-3p, hsa-miR-200b-3p, hsa-miR-206, hsa-miR-20a-5p, hsa-miR-20b-5p, hsa-miR-2110, hsa-miR-214-5p, hsa-miR-215-5p, hsa-miR-216a-5p, hsa-miR-216b-5p, hsa-miR-218-5p, hsa-miR-219b-3p, hsa-miR-221-3p, hsa-miR-222-3p, hsa-miR-2277-3p, hsa-miR-24-3p, hsa-miR-25-3p, hsa-miR-26b-5p, hsa-miR-27b-3p, hsa-miR-302a-3p, hsa-miR-302b-3p,
hsa-miR-302c-3p, hsa-miR-302d-3p, hsa-miR-302e, hsa-miR-302f, hsa-miR-30a-3p, hsa-miR-30a-5p, hsa-miR-30b-3p, hsa-miR-30c-1-3p, hsa-miR-30c-2-3p, hsa-miR-30c-5p, hsa-miR-31-3p, hsa-miR-31-5p, hsa-miR-3135b, hsa-miR-3146, hsa-miR-3147, hsa-miR-3150a-3p, hsa-miR-3155a, hsa-miR-3155b, hsa-miR-3163, hsa-miR-3170, hsa-miR-3174, hsa-miR-3187-3p, hsa-miR-3187-5p, hsa-miR-3188, hsa-miR-3190-3p,
hsa-miR-320a-3p, hsa-miR-328-3p, hsa-miR-331-3p, hsa-miR-335-5p, hsa-miR-339-5p, hsa-miR-340-3p, hsa-miR-340-5p, hsa-miR-342-3p, hsa-miR-34b-3p, hsa-miR-3605-3p, hsa-miR-3609, hsa-miR-3611, hsa-miR-3613-3p, hsa-miR-3614-5p, hsa-miR-3652, hsa-miR-3675-3p, hsa-miR-3689a-3p, hsa-miR-3689b-3p, hsa-miR-3689c, hsa-miR-370-3p, hsa-miR-371a-5p, hsa-miR-371b-5p, hsa-miR-372-3p, hsa-miR-372-5p, hsa-miR-373-3p,
hsa-miR-373-5p, hsa-miR-374c-3p, hsa-miR-378g, hsa-miR-382-5p, hsa-miR-383-3p, hsa-miR-3926, hsa-miR-3929, hsa-miR-424-5p, hsa-miR-4252, hsa-miR-4266, hsa-miR-4284, hsa-miR-4312, hsa-miR-4320, hsa-miR-4421, hsa-miR-4423-5p, hsa-miR-4425, hsa-miR-4430, hsa-miR-4433a-3p, hsa-miR-4435, hsa-miR-4437, hsa-miR-4438, hsa-miR-4450, hsa-miR-4466, hsa-miR-4477a, hsa-miR-4478,
hsa-miR-4480, hsa-miR-4481, hsa-miR-4485-5p, hsa-miR-450a-2-3p, hsa-miR-450a-5p, hsa-miR-4534, hsa-miR-4537, hsa-miR-455-3p, hsa-miR-4638-5p, hsa-miR-4645-3p, hsa-miR-4649-3p, hsa-miR-4674, hsa-miR-4684-5p, hsa-miR-4695-3p, hsa-miR-4698, hsa-miR-4701-3p, hsa-miR-4701-5p, hsa-miR-4707-3p, hsa-miR-4708-3p, hsa-miR-4717-3p, hsa-miR-4722-3p, hsa-miR-4722-5p, hsa-miR-4725-5p, hsa-miR-4726-3p, hsa-miR-4728-5p,
hsa-miR-4731-5p, hsa-miR-4736, hsa-miR-4738-3p, hsa-miR-4745-5p, hsa-miR-4758-5p, hsa-miR-4763-3p, hsa-miR-4765, hsa-miR-4768-3p, hsa-miR-4768-5p, hsa-miR-4772-3p, hsa-miR-4779, hsa-miR-4781-3p, hsa-miR-4786-5p, hsa-miR-4793-3p, hsa-miR-4796-3p, hsa-miR-4797-5p, hsa-miR-484, hsa-miR-485-5p, hsa-miR-497-5p, hsa-miR-505-5p, hsa-miR-508-5p, hsa-miR-512-3p, hsa-miR-515-5p, hsa-miR-5189-5p, hsa-miR-5193,
hsa-miR-519d-3p, hsa-miR-519e-5p, hsa-miR-520a-3p, hsa-miR-520b-3p, hsa-miR-520c-3p, hsa-miR-520d-3p, hsa-miR-520e-3p, hsa-miR-520f-3p, hsa-miR-520g-3p, hsa-miR-520h, hsa-miR-526b-3p, hsa-miR-541-5p, hsa-miR-542-3p, hsa-miR-548aa, hsa-miR-548ac, hsa-miR-548ae-3p, hsa-miR-548ah-3p, hsa-miR-548ah-5p, hsa-miR-548aj-3p, hsa-miR-548am-3p, hsa-miR-548ap-3p, hsa-miR-548aq-3p, hsa-miR-548as-3p, hsa-miR-548at-3p, hsa-miR-548ay-3p,
hsa-miR-548bb-3p, hsa-miR-548c-3p, hsa-miR-548d-3p, hsa-miR-548h-3p, hsa-miR-548j-3p, hsa-miR-548s, hsa-miR-548t-3p, hsa-miR-548x-3p, hsa-miR-548z, hsa-miR-550a-3-5p, hsa-miR-550a-5p, hsa-miR-5586-3p, hsa-miR-5589-5p, hsa-miR-5590-3p, hsa-miR-561-5p, hsa-miR-564, hsa-miR-5690, hsa-miR-5692a, hsa-miR-5693, hsa-miR-5699-3p, hsa-miR-580-5p, hsa-miR-588, hsa-miR-599, hsa-miR-606, hsa-miR-6070,
hsa-miR-6077, hsa-miR-612, hsa-miR-6128, hsa-miR-613, hsa-miR-615-3p, hsa-miR-616-5p, hsa-miR-640, hsa-miR-6499-3p, hsa-miR-6500-3p, hsa-miR-6501-5p, hsa-miR-6511a-5p, hsa-miR-6512-3p, hsa-miR-6514-3p, hsa-miR-6514-5p, hsa-miR-6516-5p, hsa-miR-652-3p, hsa-miR-652-5p, hsa-miR-661, hsa-miR-665, hsa-miR-671-3p, hsa-miR-6720-5p, hsa-miR-6722-5p, hsa-miR-6727-3p, hsa-miR-6731-5p, hsa-miR-6736-5p,
hsa-miR-6741-3p, hsa-miR-6742-3p, hsa-miR-6746-5p, hsa-miR-6747-3p, hsa-miR-6749-3p, hsa-miR-675-5p, hsa-miR-6763-5p, hsa-miR-6764-5p, hsa-miR-6767-3p, hsa-miR-6771-3p, hsa-miR-6771-5p, hsa-miR-6776-5p, hsa-miR-6778-5p, hsa-miR-6779-5p, hsa-miR-6780a-5p, hsa-miR-6782-3p, hsa-miR-6783-3p, hsa-miR-6785-5p, hsa-miR-6787-3p, hsa-miR-6788-5p, hsa-miR-6791-3p, hsa-miR-6799-5p, hsa-miR-6807-5p, hsa-miR-6808-5p, hsa-miR-6809-3p,
hsa-miR-6810-5p, hsa-miR-6811-3p, hsa-miR-6823-5p, hsa-miR-6825-5p, hsa-miR-6827-3p, hsa-miR-6829-3p, hsa-miR-6833-3p, hsa-miR-6838-3p, hsa-miR-6838-5p, hsa-miR-6840-3p, hsa-miR-6849-3p, hsa-miR-6852-5p, hsa-miR-6855-5p, hsa-miR-6857-5p, hsa-miR-6860, hsa-miR-6868-5p, hsa-miR-6878-5p, hsa-miR-6881-3p, hsa-miR-6883-5p, hsa-miR-6884-5p, hsa-miR-6890-3p, hsa-miR-6893-3p, hsa-miR-6893-5p, hsa-miR-7-5p, hsa-miR-7106-5p,
hsa-miR-7150, hsa-miR-7151-3p, hsa-miR-7155-5p, hsa-miR-7160-5p, hsa-miR-744-3p, hsa-miR-759, hsa-miR-760, hsa-miR-766-3p, hsa-miR-766-5p, hsa-miR-769-5p, hsa-miR-7703, hsa-miR-7705, hsa-miR-7977, hsa-miR-802, hsa-miR-8079, hsa-miR-8082, hsa-miR-8085, hsa-miR-874-3p, hsa-miR-877-3p, hsa-miR-887-5p, hsa-miR-889-3p, hsa-miR-890, hsa-miR-891a-3p, hsa-miR-892b, hsa-miR-9-5p,
hsa-miR-92a-3p, hsa-miR-93-5p, hsa-miR-939-3p, hsa-miR-940, hsa-miR-942-3p, hsa-miR-96-5p, hsa-miR-98-5p
